Pathway: famotidine pharmacodynamics pathway
Species: Rattus norvegicus
Database: Rat Genome Database Pathway Ontology annotations
Description: The pathway of famotidine-target interaction and of the biochemical or physiological responses to drug. The drug is a histamine H2 receptor antagonist used in the treatment of acid disorders. Genetic variations can cause differences in the response of the organism to the drug.
Identifier: PW:0002039
Parent terms: is a famotidine drug pathway
Evidence codes: ISO sequence orthology

Genes annotated directly: ISO from SMPDB (11):
- Sstr4 (somatostatin receptor 4)
- Chrm3 (cholinergic receptor, muscarinic 3)
- Atp4b (ATPase H+/K+ transporting subunit beta)
- Atp4a (ATPase H+/K+ transporting subunit alpha)
- Cckbr (cholecystokinin B receptor)
- Gast (gastrin)
- Clic2 (CLIC family member 2)
- Hrh2 (histamine receptor H 2)
- Sst (somatostatin)
- Slc26a3 (solute carrier family 26 member 3)
- Ca1 (carbonic anhydrase 1)
